Organism: Homo sapiens
Source: miEAA, miRPathDB GO Biological process mature

microRNAs (30):
- hsa-miR-101-3p
- hsa-miR-126-3p
- hsa-miR-132-3p
- hsa-miR-133b
- hsa-miR-140-5p
- hsa-miR-143-3p
- hsa-miR-145-5p
- hsa-miR-146a-5p
- hsa-miR-146b-5p
- hsa-miR-181a-5p
- hsa-miR-196b-5p
- hsa-miR-200a-3p
- hsa-miR-200a-5p
- hsa-miR-200b-3p
- hsa-miR-200c-3p
- hsa-miR-203a-3p
- hsa-miR-21-5p
- hsa-miR-212-3p
- hsa-miR-29a-3p
- hsa-miR-29b-1-5p
- hsa-miR-29b-3p
- hsa-miR-34a-5p
- hsa-miR-422a
- hsa-miR-429
- hsa-miR-451a
- hsa-miR-574-3p
- hsa-miR-590-5p
- hsa-miR-630
- hsa-miR-708-5p
- hsa-miR-9-5p

microRNA set: digestive tract development
